# postaxial acrofacial dysostosis

Organism: Saccharomyces cerevisiae S288C
Source: Alliance of Genome Resources disease annotations
Evidence codes: IEA electronic annotation

A syndrome characterized by severe micrognathia, cleft lip and/or palate, hypoplasia or aplasia of the postaxial elements of the limbs, coloboma of the eyelids, cup-shaped ears, and supernumerary nipples that has material basis in homozygous or compound heterozygous mutation in DHODH on 16q22.2.

Associated genes (1):
- URA1 (dihydroorotate dehydrogenase): implicated via orthology, IEA based on DHODH (Hsa)

Identifier: DOID:0111259
Synonyms: acrofacial dysostosis, Genee-Wiedmann type; DHODH-RELATED CONDITION; Genee-Wiedemann acrofacial dysostosis; Genee-Wiedemann syndrome; mandibulfacial dysostosis with postaxial limb anomalies; Miller syndrome
Parent terms: is a autosomal recessive disease; is a syndrome; is a Micrognathism; is a Congenital Limb Deformities; is a Multiple Abnormalities; is a Mandibulofacial Dysostosis
